Phenotype: Abnormality of humoral immunity
Species: Homo sapiens
Database: Human Phenotype Ontology gene annotations
Description: An abnormality of the humoral immune system, which comprises antibodies produced by B cells as well as the complement system.
Identifier: HP:0005368
Synonyms: Defective humoral immunity
Parent terms: is a Abnormality of immune system physiology
Child terms with annotated genes: Abnormality of complement system (64); Abnormal circulating immunoglobulin concentration (298); Impaired specific antibody response (61); Cryoglobulinemia (1)
Further genes annotated only to more specific terms: 355

Genes with this phenotype in their diseases (7):
- SLC7A7 (solute carrier family 7 member 7): Lysinuric protein intolerance (ORPHA:470, occasional)
- CIITA (class II major histocompatibility complex transactivator): Immunodeficiency by defective expression of MHC class II (ORPHA:572, frequent)
- RFXANK (regulatory factor X associated ankyrin containing protein): Immunodeficiency by defective expression of MHC class II (ORPHA:572, frequent)
- RFXAP (regulatory factor X associated protein): Immunodeficiency by defective expression of MHC class II (ORPHA:572, frequent)
- ADA (adenosine deaminase): T-B-NK- severe combined immunodeficiency due to adenosine deaminase deficiency (ORPHA:277, frequent)
- NTRK1 (neurotrophic receptor tyrosine kinase 1): Hereditary sensory and autonomic neuropathy type 4 (ORPHA:642, frequent)
- RFX5 (regulatory factor X5): Immunodeficiency by defective expression of MHC class II (ORPHA:572, frequent)
